Organism: Homo sapiens
Source: Alliance of Genome Resources disease annotations
Evidence codes: IAGP association of genotype and phenotype

Associated genes (1):
- FOXN1 (forkhead box N1): implicated, IAGP

Disease: Nezelof syndrome
A T cell deficiency that results from the disfunction or underdevelopment of the thymus.
Identifier: DOID:2012
Synonyms: immune defect due to absence of thymus; Nezelof's syndrome; T-cell immunodeficiency with thymic aplasia; thymic aplasia; thymic dysplasia with normal immunoglobulins; TIDTA
Parent terms: is a autosomal recessive disease; is a T cell deficiency
